# MPHOSPH6

Organism: Homo sapiens
Source: Harmonizome dataset Pathway Commons Protein-Protein Interactions
Set type: interacting protein
Association: protein-protein associations from low-throughput or high-throughput protein-protein interaction data
Measurement: association by data aggregation

M-phase phosphoprotein 6.  (NCBI Entrez Gene Database, 10200)

Genes (43):
AATF APLP1 ARHGAP18 C1D DIS3L DNM2 DYNLRB1 E2F1 EIF3G ERG28 EXOSC1 EXOSC10 EXOSC2 EXOSC3 EXOSC4 EXOSC5 EXOSC6 EXOSC7 EXOSC8 EXOSC9 FTL GDF9 ILF2 KNSTRN LRIF1
MAX MRPS9 MTREX MYC NRF1 PARN PRPF3 RBM48 RIF1 RPS20 SMARCA4 SNX9 THOP1 TLE1 TP53 UBC UNC119 ZHX1

Link: http://www.ncbi.nlm.nih.gov/gene/10200
